Organism: Xenopus laevis
Source: Alliance of Genome Resources disease annotations
Evidence codes: IEA electronic annotation

Associated genes (1):
- pikfyve.L (phosphoinositide kinase, FYVE finger containing L homeolog): implicated via orthology, IEA based on PIKFYVE (Hsa)

Disease: Fleck corneal dystrophy
A stromal dystrophy that is characterized by numerous tiny, dot-like white flecks scattered in all layers of the corneal stroma and that has material basis in heterozygous mutation in the PIKFYVE gene on chromosome 2q34.
Identifier: DOID:0060448
Synonyms: CFD; FCD; Francois-Neetens corneal dystrophy, speckled or flecked; Francois-Neetens speckled corneal dystrophy; PIKFYVE-RELATED CONDITION
Parent terms: is a stromal dystrophy
